Organism: Rattus norvegicus
Source: Alliance of Genome Resources disease annotations
Evidence codes: IEA electronic annotation

Associated genes (1):
- Rrm2b (ribonucleotide reductase regulatory TP53 inducible subunit M2B): implicated via orthology, IEA based on RRM2B (Hsa)

Disease: mitochondrial DNA depletion syndrome 8A
A mitochondrial DNA depletion syndrome that is characterized by neonatal hypotonia, lactic acidosis, and neurologic deterioration, and has material basis in autosomal recessive inheritance of homozygous or compound heterozygous mutation in the ribonucleotide reductase regulatory TP53 inducible subunit M2B gene on chromosome 8q22.
Identifier: DOID:0080127
Synonyms: mitochondrial DNA depletion syndrome 8A (encephalomyopathic type with renal tubulopathy); mitochondrial DNA depletion syndrome, encephalomyopathic form, with renal tubulopathy, autosomal recessive; mitochondrial myopathy with sensorimotor polyneuropathy, ophthalmoplegia, and pseudo-obstruction; mitochondrial neurogastrointestinal encephalopathy disease; mitochondrial neurogastrointestinal encephalopathy syndrome; MNGIE Disease
Parent terms: is a autosomal recessive disease; is a intestinal pseudo-obstruction; is a syndrome; is a mitochondrial encephalomyopathy; is a Mitochondrial DNA Depletion Syndrome, MNGIE Type
